cellular sodium ion homeostasis (GO:0006883)
Caenorhabditis elegans, WormEnrichr library GO Biological Process AutoRIF

Set type: genes linked to the term through PubMed papers that mention both

Genes (14):
cup-4, deg-1, ent-1, mec-10, mec-4, mec-6, nhx-2, nlp-7, nra-2, oxi-1, pbo-4, pept-1, skn-1, unc-8
